microRNA set: Highly expressed in Endothelial cell kidney
Species: Homo sapiens
Database: miEAA, Cellular miRNAome Highly expressed mature

microRNAs (14):
- hsa-miR-126-5p
- hsa-miR-222-3p
- hsa-let-7a-5p
- hsa-miR-92a-3p
- hsa-let-7f-5p
- hsa-miR-126-3p
- hsa-miR-191-5p
- hsa-miR-21-5p
- hsa-miR-10a-5p
- hsa-miR-127-3p
- hsa-miR-22-3p
- hsa-miR-10b-5p
- hsa-miR-99b-5p
- hsa-miR-100-5p
